Organism: Mus musculus
Source: miEAA, miRTarBase mature

microRNAs (6):
mmu-miR-17-5p, mmu-miR-3090-3p, mmu-miR-687, mmu-miR-155-5p, mmu-miR-20a-5p, mmu-miR-5113

microRNA set: Hbp1
